# T helper cells

Organism: Homo sapiens
Source: PanglaoDB
Organ: Immune system
Germ layer: Mesoderm

Canonical markers (25):
AHR, CCR5, CCR8, CD3G, CD4, CD40LG, CXCR4, FOXP3, GATA3, HPGDS, IFNG, IL13, IL17A, IL17F, IL17RB, IL22, IL4, IL5, NFATC2, NFKB1, NR3C1, PPARG, PTGDR2, TBX21, TNFRSF4

Other markers (35):
CCR1, CCR10, CCR3, CCR4, CCR6, CCR7, CD2, CD28, CD38, CD3D, CD5, CSF2, CXCR3, DPP4, HAVCR1, HAVCR2, ICOS, IL10, IL18R1, IL1R2, IL2, IL21, IL33R, IL6, IL9,
IRF4, KLRB1, KLRD1, LTA, LTBR, RORA, RORC, STAT6, TNF, TNFSF11
